Organism: Mus musculus
Source: Enrichr library Allen Brain Atlas
Set type: genes expressed above or below the brain average in a brain structure
Resource: http://www.brain-map.org/

Up-regulated or higher (301):
Abhd12b, Abhd16b, Acy1, Adamts15, Adamts19, Adarb1, Adarb2, Adgrf5, Afap1, Ak4, Aldh6a1, Alg8, Amotl1, Anapc7, Antxrl, Apol6, Arf4, Arhgef26, Arl1, Arpc5, As3mt, Atf1, Atl3, Atm, Avpi1,
Baz1b, Bcl7c, Bok, Borcs5, C16ORF92, C18ORF8, C1ORF123, C3ORF14, C9ORF135, Cachd1, Cacna1c, Camk1d, Casz1, Ccbe1, Ccdc134, CCL3L3, Ccnyl1, Cdc14a, Cdc14b, Cdh24, Cdkn1b, Cecr2, Cel, Cfap70, Chchd5,
Chml, Chrnb2, Chst2, CHST6, Ckap4, Clpx, Cnksr3, Cog4, Coq8a, Cpa3, Cpne4, Crls1, Crppa, Ctrc, CXORF65, Cyb5r4, Dcakd, Ddx25, Dll4, Dnm2, Edaradd, Egfl7, Eml3, Ercc3, Ern2,
Ero1b, Extl3, F2r, Far2, Fbxl21, Fem1c, Fez2, Fgfr1op2, Fhdc1, Fign, Flnb, Fmn1, Gabbr2, Gabra4, Gabra5, Gabrd, Gale, Galnt17, Gata3, Gbe1, Rgs16, Gdf11, Gdpd5, Gjc1, Gjd4,
Gpa33, Gpc1, Gpr12, Grm1, Gzma, Heg1, Hsd17b12, Iah1, Igfals, Il13ra2, Il17re, Il27ra, Ing1, Inpp1, Inpp4b, Inpp5a, Iqch, Irag1, Irf2, Irf6, Itih2, Kcnc2, Kcnj13, Rbp2, Kitl,
Klhl28, Kndc1, Krt12, Krt27, L1cam, Lats2, Lef1, LHFP, Lmo7, Lnx1, Lrrn2, Lrtm2, Lss, Mageb18, Mcat, Mgat4a, Mindy3, Mmgt1, Mrpl1, Mrps11, Mrps34, Myo1b, Mysm1, Nags, Nars2,
Nectin3, Nek1, Nipa1, Nme4, Nmrk2, Npas4, Npy2r, Nt5dc3, Ntng1, Nup35, Nup37, Oas2, Omd, Opn3, Or52b4, OR7C2, Orai2, Osbpl5, Osmr, Pakap, Palld, Pard3b, Pde7b, Pgm5, Pkdrej,
Pkp2, Plcb2, Plekha7, Plekhg1, Pnliprp2, Pnpla1, Ppard, Ppfibp1, Ppm1m, Ppp1r27, Ppp1r3g, Ppp4r4, Prkcd, Prss35, Psmd6, Pstpip2, Ptchd3, Ptpn3, Ptpn4, Rab37, Rabgap1l, Ramp3, Rap1b, Rasgrp4, Rasl11a,
Raver2, Rbfox1, Rbm27, Reg3a, Rell1, Rev1, Rgs18, Rgs8, Rhou, Rnf168, Rnf43, Rora, Rp1l1, Rtp2, SAA2-SAA4, Samd5, Sap18, Sap30bp, Sash1, Scin, Sec16a, Secisbp2l, Sema6a, Serpinb2, Setd7,
Sfmbt2, Sh3bp5, Sh3d19, Shisal1, Sipa1l3, Ska1, Slc25a47, Slc36a2, Slc44a5, Slc50a1, Slc9a1, Slitrk6, Smad6, Socs6, Spata4, Sptlc2, Spz1, Sra1, Srpx, St14, St3gal4, St7, Stoml2, Surf6, Syce2,
Synj2, Syt9, Tab2, Tafa4, Tanc1, TAS2R4, Tbc1d1, Tbl3, Tcf7l2, Tcn2, Tdrd5, Thpo, Thsd4, Tle1, Tln2, TMEM110-MUSTN1, Tmprss3, Tnfaip8l3, Tnfrsf25, Tnnt1, Tprg1, Traip, Trim33, Trim59, Trim65,
Trp73, Trps1, Tsen34, Tspan14, Tspan9, Ttf2, Uhrf2, Unc5c, Usp26, Vangl1, Vav1, Vav3, Vipr2, Vps72, Wdr36, Wdr5, Wrn, Xylt2, Ybey, Ywhaq, Zdhhc14, Zfc3h1, Zfp507, Zfp804a, Zmat4,
ZNF616

Down-regulated or lower (300):
Ddit4l, Frem2, Cyp1a1, Brd3, Fcrl5, MGC50722, Slc35b2, Gkap1, Fam76a, Cpsf2, Utrn, Cblc, Ftmt, Ccdc180, Pdgfd, Tmem207, Tnfrsf13c, Rpa2, Cd180, Sh2b2, Fosl1, Pla2g4a, Fam78b, Itga2, Scamp3,
Sytl5, Lsm12, Col2a1, Lsm10, Slc30a1, KIAA1462, Wdr46, ZNF23, Stk11ip, Macrod1, Cd300ld, Slc45a2, ZNF566, Gpr85, Prokr2, Grm2, C17ORF74, Slc26a8, Nuak1, E2f3, Cdk2ap1, Thtpa, Cln3, Bsdc1, Pik3cg,
Tjp3, Mmp7, Dach2, Drc3, Micall2, Ghr, Lsm5, Mospd3, Ube2l6, Cdc6, Pdyn, Oat, F10, Serpini1, Nanos3, Cd69, Capsl, Ebf2, Lmod3, Ubash3a, Rc3h1, Gpx5, Anks6, Usp50, Rasal3,
Sigirr, Tube1, Cabp4, Pilra, Fbxo36, Edn2, P2ry14, Slc25a15, LGALS9B, Ms4a13, Itga10, Aldh16a1, Plp2, Sox5, Prop1, Ftcd, Lrrc43, Tspan32, Gdf3, Mospd1, Scgb3a2, Sorcs1, Prpsap2, Ppih, Epyc,
Itga2b, Apoc2, Tyms, Hck, Tas2r146-ps1, Col5a2, Zfand2a, Cdkn1a, Slc19a2, Evx1, Pak4, C11ORF73, Fpgs, Sh2d1b1, Ppid, Hesx1, Med18, Ebf4, Myh7, Tspan6, Cdk15, Rpap1, Unc93a, Pnlip, Tmco5a,
Brca1, Akr1b10, Tmem181a, Tnfrsf11b, Adora3, Pde4b, Fam107b, Gp1bb, Klkb1, Phox2a, Impdh1, Gpr55, Trim56, C1ORF52, Mettl14, Mia2, Nrip2, Patl1, Herc4, Dnajb13, Golga4, Tpbg, Ltbr, Zc3hc1, Samd11,
Rhbdl3, Pabpc4, Esyt3, Klhl14, Socs3, Dmbx1, Lgsn, Plcb3, Rfc3, Ift27, Grhl2, Ccl11, Isg20, Tcirg1, Fgf23, Smpdl3a, Glb1l3, Gdpd3, Aplf, Myo10, Gtse1, Tapbp, Styxl1, Golga5, Tshz2,
Pik3ap1, Brd8, Ccne2, Adam33, Usp47, Dnlz, Specc1l, Mrpl19, Fastkd5, Wnt16, Unc45b, Rai14, Susd3, Crh, Asb15, Limd1, Dmtf1, Ppl, Pmepa1, Ubiad1, Prkag3, Pcdh18, Lrp2bp, Cul4b, Mapk12,
Bex3, Pudp, Gnai3, Spaca3, Avpr1a, Xirp2, Etv4, Nmb, Angptl3, Lrrc4b, Nme5, Abcc12, Ptf1a, Mlana, Slc25a24, Dach1, Insl5, Podnl1, Ptcra, Slpi, Olfm2, Aldh3a1, Jam2, Negr1, Txndc17,
Ubqln2, Bpi, C2ORF42, Zmpste24, Hoxc11, Dio1, Vegfb, Got1l1, Srsf11, Upb1, Vpreb3, Cxcl3, Tmprss11f, Akr1b1, Syt4, Zfp82, Xpnpep2, Itgb5, Stk40, Mogat1, Nudcd2, Cdc50b, Grem1, Dand5, Hoxb6,
Lair1, C2cd4a, Nog, Cd300lg, Hnmt, Tmem132d, Cpa4, Ndufb4, Chaf1b, Tmem239, Klhl1, Cd80, Plac8, Hmgb4, FAM205A, Dppa4, Fig4, Zfp661, Doc2a, Deptor, Lcmt2, Cldn4, Il20, Zfp503, Gja8,
DYNLT1, Mvk, Cntn5, Camsap3, Zfp879, SULT1C3, Isg15, Spag11b, Kctd8, Krt75, Cpne3, Usp21, Capza3, Drc10, Tlr7, Wdfy4, Ttc16, Adcyap1, Dnmt3a, Masp2, Yars2, Ankfn1, Ptch1, Slc7a6os, Nudt16

Gene set: Intergeniculate leaflet of the lateral geniculate complex
